GSK2220400A
Homo sapiens, Probes & Drugs

Targets (6):
- INSR (insulin receptor): inhibitor; biochemical pActivity 6.02
- FER (FER tyrosine kinase): inhibitor; biochemical pActivity 5.99
- PLK1 (polo like kinase 1): inhibitor; biochemical pActivity 5.97
- CLK1 (CDC like kinase 1): inhibitor; biochemical pActivity 6.49
- IGF1R (insulin like growth factor 1 receptor): inhibitor; biochemical pActivity 5.82
- CLK4 (CDC like kinase 4): inhibitor; biochemical pActivity 6.3
